GO term: succinyl-CoA biosynthetic process
Species: Bos taurus
Database: Gene Ontology annotations
Description: The chemical reactions and pathways resulting in the formation of succinyl-CoA.
Identifier: GO:1901290
Synonyms: succinyl-CoA anabolism; succinyl-CoA biosynthesis; succinyl-CoA formation; succinyl-CoA synthesis
Parent terms: is a succinyl-CoA metabolic process; is a acyl-CoA biosynthetic process
Child terms with annotated genes: 2-oxoglutarate decarboxylation to succinyl-CoA (2)
Aspect: biological process
Evidence codes: IEA electronic annotation

Genes annotated directly (2):
- PCCA (propionyl-CoA carboxylase subunit alpha): involved in, IEA
- MMUT (methylmalonyl-CoA mutase): involved in, IEA

Further genes annotated to more specific terms (2):
DLD, DLST
